# pleurisy

Organism: Caenorhabditis elegans
Source: Alliance of Genome Resources disease annotations
Evidence codes: IEA electronic annotation

A pleural disease that is characterized by inflammation of the pleura, the lining of the pleural cavity surrounding the lungs.

Associated genes (5):
- ipla-3 (Phospholipase A(2);phospholipase A2): marker via orthology, IEA based on Pla2g6 (Rno)
- srp-2 (Serpin domain-containing protein): implicated via orthology, IEA based on SERPINE1 (Hsa)
- ipla-2 (Intracellular phospholipase A2): marker via orthology, IEA based on Pla2g6 (Rno)
- C45B2.6 (phospholipase A2): marker via orthology, IEA based on Pla2g6 (Rno)
- srp-8 (Serpin domain-containing protein): implicated via orthology, IEA based on SERPINE1 (Hsa)

Identifier: DOID:10247
Synonyms: pleurisies; pleuritides; pleuritis
Parent terms: is a pleural disease; is a Respiratory Tract Infections
